# anterior lateral mesoderm

Organism: Danio rerio
Source: FishEnrichr library Phenotype GeneRIF Predicted zscore
Set type: genes predicted for the term from their co-expression with genes already linked to it

Genes (111):
- noto (notochord homeobox)
- her7 (hairy and enhancer of split related-7)
- wnt11 (wingless-type MMTV integration site family, member 11)
- foxi1 (forkhead box i1)
- aurka (aurora kinase A)
- gpc4 (glypican 4)
- grhl3 (grainyhead like transcription factor 3)
- cdx4 (caudal type homeobox 4)
- ryk (receptor like tyrosine kinase)
- ror2 (receptor tyrosine kinase-like orphan receptor 2)
- dld (deltaD)
- mttp (microsomal triglyceride transfer protein)
- vrtn (vertebrae development associated)
- efnb2b (ephrin B2b)
- smarca4a (SWI/SNF related BAF chromatin remodeling complex subunit ATPase 4a)
- rad21a (RAD21 cohesin complex component a)
- ezh2 (enhancer of zeste 2 polycomb repressive complex 2 subunit)
- acvr1l (activin A receptor, type 1 like)
- sox11b (SRY-box transcription factor 11b)
- her1 (hairy-related 1)
- fzd7b (frizzled class receptor 7b)
- dtl (denticleless E3 ubiquitin protein ligase adapter)
- gsc (goosecoid)
- panx1a (pannexin 1a)
- elavl1a (ELAV like RNA binding protein 1a)
- akap12b (A-kinase anchoring protein 12b)
- ruvbl2 (RuvB-like AAA ATPase 2)
- hcfc1a (host cell factor C1a)
- id1 (inhibitor of DNA binding 1, HLH protein)
- etv4 (ETS variant transcription factor 4)
- eve1 (even-skipped-like1)
- rarab (retinoic acid receptor, alpha b)
- cdk2 (cyclin dependent kinase 2)
- gbx1 (gastrulation brain homeobox 1)
- ttk (ttk protein kinase)
- alcamb (activated leukocyte cell adhesion molecule b)
- tdgf1 (teratocarcinoma-derived growth factor 1)
- nog1 (noggin 1)
- snw1 (SNW domain containing 1)
- pnn (pinin, desmosome associated protein)
- metap2b (methionyl aminopeptidase 2b)
- rac1a (Rac family small GTPase 1a)
- mych (myelocytomatosis oncogene homolog)
- ctcf (CCCTC-binding factor (zinc finger protein))
- bms1 (BMS1 ribosome biogenesis factor)
- cdt1 (chromatin licensing and DNA replication factor 1)
- ddx39ab (DExD-box helicase 39Ab)
- hdac1 (histone deacetylase 1)
- snai1a (snail family zinc finger 1a)
- uhrf1 (ubiquitin-like with PHD and ring finger domains 1)
- wdr43 (WD repeat domain 43)
- nucleolin (nucleolin multifunctional protein)
- cdc6 (cell division cycle 6 homolog (S. cerevisiae))
- chd7 (chromodomain helicase DNA binding protein 7)
- med24 (mediator complex subunit 24)
- stm (starmaker)
- fgf3 (fibroblast growth factor 3)
- tbxta (T-box transcription factor Ta)
- cdc25b (cell division cycle 25B)
- ajuba (ajuba LIM protein)
- racgap1 (Rac GTPase activating protein 1)
- pwp2h (PWP2 small subunit processome component)
- ybx1 (Y box binding protein 1)
- has2 (hyaluronan synthase 2)
- fbl (fibrillarin rRNA 2'-O-methyltransferase)
- ssrp1a (structure specific recognition protein 1a)
- lft1 (lefty1)
- dhx16 (DEAH-box helicase 16)
- pou5f3 (POU domain, class 5, transcription factor 3)
- fzd7a (frizzled class receptor 7a)
- amotl2a (angiomotin like 2a)
- ddx27 (DEAD-box helicase 27)
- smad5 (SMAD family member 5)
- asb11 (ankyrin repeat and SOCS box containing 11)
- selenoh (selenoprotein H)
- vox (ventral homeobox)
- arf1 (ARF GTPase 1)
- cyp26a1 (cytochrome P450 family 26 subfamily A member 1)
- tnpo2a (transportin 2a)
- sall4 (spalt-like transcription factor 4)
- chrd (chordin)
- klf17 (KLF transcription factor 17)
- gata6 (GATA binding protein 6)
- hes6 (hes family bHLH transcription factor 6)
- rbmx (RNA binding motif protein X-linked)
- ccnd1 (cyclin D1)
- heatr1 (HEAT repeat containing 1)
- slc43a1a (solute carrier family 43 member 1a)
- ncaph (non-SMC condensin I complex, subunit H)
- snu13b (SNU13 homolog, small nuclear ribonucleoprotein b (U4/U6.U5))
- dkc1 (dyskerin pseudouridine synthase 1)
- mtrex (Mtr4 exosome RNA helicase)
- smo (smoothened, frizzled class receptor)
- prim1 (DNA primase subunit 1)
- gar1 (GAR1 ribonucleoprotein)
- gspt1l (G1 to S phase transition 1, like)
- esco2 (establishment of sister chromatid cohesion N-acetyltransferase 2)
- fgfr1a (fibroblast growth factor receptor 1a)
- gna13b (G protein subunit alpha 13b)
- apela (apelin receptor early endogenous ligand)
- bmp2b (bone morphogenetic protein 2b)
- ncapd2 (non-SMC condensin I complex, subunit D2)
- sae1 (SUMO1 activating enzyme subunit 1)
- cers2b (ceramide synthase 2b)
- foxa3 (forkhead box A3)
- actl6a (actin like 6A)
- ctnna1 (catenin alpha 1)
- mapk14a (mitogen-activated protein kinase 14a)
- tp53 (tumor protein p53)
- dvl2 (dishevelled segment polarity protein 2)
- smarcc1a (SWI/SNF related BAF chromatin remodeling complex subunit C1a)
